neuropathy
Drosophila melanogaster, Alliance of Genome Resources disease annotations

A nervous system disease that is located in nerves or nerve cells.

Identifier: DOID:870
Synonyms: peripheral neuropathy
Parent terms: is a peripheral nervous system disease
Child terms with annotated genes: hereditary sensory and autonomic neuropathy (14); autosomal recessive congenital indifference to pain (1); early-childhood-onset neurodegeneration with retinitis pigmentosa, sensorineural hearing loss, and demyelinating peripheral neuropathy (1); agenesis of the corpus callosum with peripheral neuropathy (1); familial episodic pain syndrome (2); mononeuropathy (93); neuritis (102); motor peripheral neuropathy (178); sensory peripheral neuropathy (3); inflammatory and toxic neuropathy (3); neuromuscular disease (732); cranial nerve disease (237); axonal neuropathy (7); Familial Visceral Neuropathy (1); erythromelalgia (1); diabetic neuropathy (34)
Further genes annotated only to more specific terms: 982
Evidence codes: IEA electronic annotation

Associated genes (16):
- arm (armadillo): implicated, CEA (P{UAS-arm.S2}unspecified) PMID:35712882; CEA (P{UAS-arm.S10}unspecified) PMID:35712882
- betaTub60D (beta-Tubulin at 60D): implicated via orthology, IEA based on TUBB3 (Hsa)
- Cdk5 (Cyclin-dependent kinase 5): implicated via orthology, IEA based on Cdk5 (Rno)
- Clbn (Caliban): implicated via orthology, IEA based on Nemf (Mmu)
- CtsL2 (Cathepsin L2): implicated via orthology, IEA based on CTSS (Hsa)
- CtsL3 (Cathepsin L3): implicated via orthology, IEA based on CTSS (Hsa)
- iav (inactive): implicated via orthology, IEA based on TRPV4 (Hsa)
- MED24 (Mediator complex subunit 24): implicated via orthology, IEA based on med24 (Dre)
- nan (nanchung): implicated via orthology, IEA based on TRPV4 (Hsa)
- nej (nejire): implicated via orthology, IEA based on Ep300 (Rno)
- Nmdar1 (NMDA receptor 1): marker via orthology, IEA based on Grin1 (Rno)
- Nmdar2 (NMDA receptor 2): marker via orthology, IEA based on Grin2a (Rno), Grin2b (Rno)
- Slc25A46b (Solute carrier family 25 member 46b): implicated, CEA (P{GD1757}unspecified) PMID:29604258; CEA (P{KK106656}unspecified) PMID:29604258
- stai (stathmin): implicated via orthology, IEA based on Stmn2 (Mmu)
- TyrRS (Tyrosyl-tRNA synthetase): implicated via orthology, IEA based on TYS1 (Sce)
- vn (vein): marker via orthology, IEA based on Nrg1 (Rno)
